Life stage: L2d-dauer ecdysis Ce
Species: Caenorhabditis elegans
Database: WormBase development annotations
Description: The stage during L2d-dauer molt, after the brief lethargus period, when an animal sheds off old cuticle.
Identifier: WBls:0000048
Parent terms: is a occurrent; is a C. elegans life stage occurring during larval stage; part of L2d-dauer molt Ce

Genes expressed at this stage (1):
- daf-42 (Mucin-5AC;Prion-like-(Q/N-rich)-domain-bearing protein;Proline-rich protein 36-like): WBPaper00065378
